# SK-MEL-19

Organism: Homo sapiens
Source: Enrichr library DepMap CRISPR GeneDependency CellLines 2023
Set type: genes whose CRISPR knockout reduces the fitness of a cancer cell line
Resource: https://depmap.org/

Genes (431):
REV1, PITPNB, METTL17, ANO1, TRIM43, MRGPRX3, CRAMP1, AMFR, ANKRD65, SCO2, MFSD1, ENO1, MRPL23, MRPL47, TRIM61, UBA6, MEN1, CYB5B, SLC38A2, UBFD1, CFAP410, CACNB3, MRPL12, EIF3L, CXCL2,
CARM1, PANK3, SLC7A1, NDUFA1, RCOR1, KCNMB4, PCM1, LSM12, CTNND1, CSH2, HSD17B4, PPP4R3A, MAPK1, SERF2, KEAP1, ATP23, ZC3H3, NPTX1, FAM163B, NDUFB6, POLR3D, RPUSD4, GDF1, PPCDC, BARD1,
TIPRL, REX1BD, SMIM3, AP2A1, ALG10B, UBQLN1, DHODH, ZNF174, CYC1, SDHB, C1D, NDUFAF2, COPS9, CIMAP3, AMY2A, TSLIG3B, UBE2V1, MRPL54, CCDC137, UMPS, NIPBL, DUSP22, MRPL48, LCE2D, HIGD2A,
MRPS28, PAX3, AGPAT2, STARD3, TAF5L, TECR, CORO1A, DNAJB12, DIAPH3, FAAP20, SOX9, VDAC2, ZNF414, POC5, CLDN7, APOC1, EMC4, KIFBP, FASN, CENPX, KCTD10, SCRT1, QPCT, CCS, ZFP36L2,
CPLANE2, ITGB5, UBIAD1, COX11, WARS2, SREBF1, MBNL1, MYH11, GCN1, RDH5, BIRC6, SETD1B, AARS2, MED10, DDX28, CTSH, PSMG1, BRD2, RFK, CSF3R, MAP3K6, RAC3, ID4, SCNM1, NCOA4,
MCMBP, COG4, GAL3ST4, MED24, MCEE, ARID4A, MRPL15, PAGR1, PDSS1, HNRNPA1, PPP2R2A, DUSP3, PRRC2A, FH, EP300, RBM10, STAG2, ZNF593, MRPL18, KRT27, CD7, NFATC2IP, GOT2, OR4N2, PARS2,
P4HTM, WDR48, DET1, TAF13, MRPL46, MBD2, LTAP1, RPP25L, PLAC9, ZDHHC18, COA7, POLR1G, CIT, RPS6KB1, PRUNE1, PRORP, TFPT, WDR73, KIAA2013, IBA57, RBM34, NDUFA6, GAGE12H, ENSA, ARID1A,
SIGLEC11, FAM25A, CHRAC1, KLHL11, PDGFRA, NSMCE4A, ZNF143, KMT2D, SHC1, MRPL3, NDUFA2, METTL1, CAD, GOLGA6B, MRPL28, MZF1, SELENOH, OR2T2, NDUFAF7, TFAP2A, L3MBTL3, MIMS1, ATP5MG, MTERF4, TMEM208,
STAMBP, TLCD1, WAC, ARPP19, NKX1-2, PDCL, OR1E2, CLCC1, ADAM11, IGSF10, KRTAP1-4, MRPL58, TNPO1, PLA2G6, EEF1D, RCC1L, FXR2, ELAVL1, UBAP2L, NDUFV2, COQ2, OXSM, FRG2C, TK2, SULT1A1,
KRTAP4-9, MANF, COASY, VPS54, TRAPPC2L, SLC25A18, STK11, H1-4, CTF1, BAP1, FAM20A, GLRX5, ARAP1, SMARCD1, LCMT1, MIPEP, SOX10, GLMN, KIF14, CPAMD8, S100A5, ELOA, TANK, PRKRIP1, MED13L,
COX18, IMPDH2, RABGAP1L, HAP1, MEGF6, SLC25A42, NDUFAF3, BRAF, MRPS26, TEKT2, COX4I1, TADA2A, UCHL5, CCDC12, TPTE2, CIZ1, ZNRD2, NDUFS2, RABL2A, HEATR3, CAND1, SLC16A1, SPATA2L, NDUFC1, MED19,
ZEB2, MDM2, PDCD6IP, ANKRD52, RPL41, RPRD2, TMEM150A, PIGY, SNRPA, TOR1AIP2, NDUFAF6, TAS2R40, DDA1, PPP6R3, SCARF1, ARPC2, TPM4, UAP1, PSTK, MAP1LC3B, CENPP, NDUFAF4, NANOS3, NDUFA10, MRPL16,
MBTPS2, EPG5, DLD, MAFK, AFAP1L1, UBE2S, UQCR10, EARS2, SPNS1, SREK1, OR6C6, DPP7, NF2, MTRF1L, HSF1, TUBE1, FAM162A, SLC25A1, HAPSTR1, TMCO6, PAXIP1, NDUFB4, WAPL, ELMOD3, FGFBP3,
GLI1, TADA1, MTMR6, LAMTOR4, KNTC1, FOXO3B, POLE3, PAN2, SOWAHC, FBH1, TCEA2, BRAP, SLC4A1AP, AQP10, SCG5, BSN, FFAR4, KRTAP5-1, CTNNB1, MRPL50, GATC, MRPL51, UBB, ESRRG, UBR5,
UQCC1, RANBP1, H1-2, KDM5C, C18ORF21, KCNA3, ZNF622, RHBDF1, MRPS30, MRPS6, DICER1, MITF, DVL1, SETDB1, PHLDB3, KRAS, INHBE, SLC29A4, TAF6L, DUSP4, EPC2, LHX5, ANAPC13, MED25, CD276,
ATP1B3, DROSHA, FAM50A, NDUFA8, AKR1B15, SDHA, CCDC6, MSL1, H2AC25, CTNNA1, TBX3, HNRNPA2B1, SLC25A28, UQCRQ, IPO5, PHF12, NDUFB8, VTI1B, CXXC1, ANKRD11, THAP3, HRAS, COIL, MZT2A, CDK6,
MEIS1, HROB, STOML2, DNAJC13, MRPS31, ZNF346, MTRFR, POC1A, HACL2, KRTAP10-9, GSDMB, COX19, MRPS18B, PDCD5, MMP23B, NEMF, PCGF1, AMDHD1, BCDIN3D, DARS2, DLST, PTBP1, TAF11, POLR2M, EPOP,
CIART, PPM1G, NDUFV1, ATXN7L3, TRPM8, PPP6C
